# DNA N-glycosylase activity (GO:0019104)

Organism: Homo sapiens
Source: miEAA, GO Annotations indirect mature

microRNAs (137):
hsa-miR-6878-5p hsa-miR-424-5p hsa-miR-298 hsa-miR-195-5p hsa-miR-3190-3p hsa-miR-592 hsa-miR-324-3p hsa-miR-6507-3p hsa-miR-1271-5p hsa-miR-922 hsa-miR-6735-5p hsa-miR-192-5p hsa-miR-4763-3p hsa-miR-493-5p hsa-miR-29b-3p hsa-miR-6770-5p hsa-miR-29c-3p hsa-miR-15b-5p hsa-miR-29a-3p hsa-miR-6828-5p hsa-miR-7110-3p hsa-miR-651-3p hsa-miR-6722-3p hsa-miR-6844 hsa-miR-193b-3p
hsa-miR-1207-3p hsa-let-7a-2-3p hsa-miR-532-3p hsa-miR-320a-3p hsa-miR-7843-5p hsa-miR-98-5p hsa-miR-3671 hsa-miR-1273h-3p hsa-miR-451b hsa-miR-93-5p hsa-miR-3166 hsa-miR-4477a hsa-miR-196b-5p hsa-miR-6879-5p hsa-miR-4436b-3p hsa-miR-19a-3p hsa-miR-4422 hsa-miR-486-3p hsa-miR-4713-5p hsa-miR-26a-5p hsa-miR-548m hsa-miR-7106-5p hsa-miR-497-5p hsa-miR-125b-5p hsa-miR-6830-3p
hsa-miR-500a-5p hsa-miR-4632-5p hsa-miR-4427 hsa-miR-6856-5p hsa-miR-4771 hsa-miR-4650-3p hsa-miR-3184-3p hsa-miR-671-5p hsa-miR-1252-5p hsa-miR-150-5p hsa-miR-4516 hsa-miR-4530 hsa-miR-765 hsa-miR-96-5p hsa-miR-4289 hsa-miR-183-5p hsa-miR-4662a-3p hsa-miR-5590-3p hsa-miR-4693-3p hsa-miR-615-3p hsa-miR-1909-3p hsa-miR-499b-5p hsa-miR-1266-5p hsa-miR-6888-5p hsa-miR-30c-5p
hsa-miR-4712-3p hsa-miR-146b-5p hsa-miR-4761-3p hsa-miR-634 hsa-miR-331-3p hsa-miR-5703 hsa-miR-125a-5p hsa-miR-6838-5p hsa-miR-6835-3p hsa-miR-4637 hsa-miR-16-5p hsa-miR-196b-3p hsa-miR-7153-5p hsa-miR-6787-3p hsa-miR-4752 hsa-miR-4779 hsa-miR-1303 hsa-let-7c-3p hsa-miR-486-5p hsa-miR-3175 hsa-let-7b-5p hsa-miR-4711-3p hsa-miR-142-5p hsa-miR-4320 hsa-miR-92a-3p
hsa-miR-1226-3p hsa-miR-1252-3p hsa-miR-4518 hsa-miR-6825-5p hsa-miR-6079 hsa-miR-4434 hsa-miR-4282 hsa-miR-146a-5p hsa-miR-335-5p hsa-miR-19b-3p hsa-miR-124-3p hsa-miR-617 hsa-miR-3664-3p hsa-miR-2116-3p hsa-miR-6831-5p hsa-miR-3927-3p hsa-miR-6505-3p hsa-miR-1207-5p hsa-miR-6845-3p hsa-miR-6721-5p hsa-miR-3160-5p hsa-miR-215-5p hsa-miR-4639-3p hsa-miR-8078 hsa-miR-3646
hsa-miR-3148 hsa-miR-6758-5p hsa-miR-511-5p hsa-miR-196a-5p hsa-miR-30e-3p hsa-miR-106b-3p hsa-miR-590-3p hsa-let-7g-3p hsa-miR-766-3p hsa-miR-15a-5p hsa-miR-6833-5p hsa-miR-182-5p
